5'-deoxynucleotidase activity
Xenopus tropicalis, Gene Ontology annotations

Catalysis of the reaction: a 2'-deoxyribonucleoside 5'-phosphate + H2O = a 2'-deoxyribonucleoside + phosphate.

Identifier: GO:0002953
Parent terms: is a 5'-nucleotidase activity
Aspect: molecular function
Evidence codes: IBA biological aspect of ancestor; IEA electronic annotation

Genes annotated directly (1):
- hddc2 (HD domain containing 2): enables, IEA; IBA
